GO term: negative regulation of cell proliferation in midbrain
Species: Rattus norvegicus
Database: Gene Ontology annotations
Description: Any process that stops, prevents or reduces the frequency, rate or extent of cell proliferation in midbrain.
Identifier: GO:1904934
Synonyms: down regulation of cell proliferation in mesencephalon; down regulation of cell proliferation in midbrain; down-regulation of cell proliferation in mesencephalon; down-regulation of cell proliferation in midbrain; downregulation of cell proliferation in mesencephalon; downregulation of cell proliferation in midbrain
Parent terms: is a regulation of cell proliferation in midbrain; is a negative regulation of neural precursor cell proliferation
Regulates: negatively regulates cell proliferation in midbrain
Aspect: biological process
Evidence codes: ISO sequence orthology

Genes annotated directly (1):
- Wnt5a (Wnt family member 5A): involved in, ISO
